Organism: Mus musculus
Source: miEAA, miRTarBase mature

microRNAs (3):
mmu-miR-669a-3-3p mmu-miR-669a-3p mmu-miR-669o-3p

microRNA set: Csde1
